carbohydrate binding
Candida parapsilosis CDC317, Gene Ontology annotations

Binding to a carbohydrate, which includes monosaccharides, oligosaccharides and polysaccharides as well as substances derived from monosaccharides by reduction of the carbonyl group (alditols), by oxidation of one or more hydroxy groups to afford the corresponding aldehydes, ketones, or carboxylic acids, or by replacement of one or more hydroxy group(s) by a hydrogen atom. Cyclitols are generally not regarded as carbohydrates.

Identifier: GO:0030246
Synonyms: sugar binding
Parent terms: is a binding
Child terms with annotated genes: polysaccharide binding (1); monosaccharide binding (6)
Aspect: molecular function
Evidence codes: IEA electronic annotation

Genes annotated directly: enables, IEA (6):
AMS1 ATC1 CPAR2_205080 CPAR2_302570 GAL10 ROT2

Further genes annotated to more specific terms (7):
- CPAR2_213900 (uncharacterized protein)
- ENG1 (endo-1,3(4)-beta-glucanase)
- GLK1 (glucokinase)
- HXK1 (hexokinase 1)
- HXK2 (hexokinase 2)
- OFD1 (oxidative DNA demethylase)
- REP1 (Rep1p)
